Organism: Homo sapiens
Source: CellMarker 2.0
Tissue: Peripheral blood
Condition: normal

Marker genes (3):
- CD27 (CD27 molecule): experiment (PMID 23608739)
- CD19 (CD19 molecule): experiment (PMID 23608739)
- IgD: experiment (PMID 23608739)

Cell type: Double-negative memory B cell, Peripheral blood
Cell Ontology: CL:0000787
Papers: Derailed B cell homeostasis in patients with mixed connective tissue disease. Human immunology 2013 (PMID 23608739)
